Organism: Homo sapiens
Source: ChEA3 tissue library, urinary
Content: genes co-expressed with the factor in samples of this tissue

Co-expressed genes (300):
ATF3, IER2, PPP1R15A, IGKV2OR2-10, ID1, JUND, TRAF4, JUNB, LHX1, JUN, CBX4, JDP2, ELF3, OTUD1, LRRC24, BBLN, FOS, MMEL1, FOXO6, PTGER4, OR4K7P, ID3, TRIM31, RP11-205A8.3, SRF,
MISP, MIDN, EGR1, DUSP5, ALPG, SLC29A3, RP11-719K4.3, FOSB, FGD3, RIPK4, SLC25A25, CACNG4, SLC32A1, PIM1, HOXB8, RP13-766D20.1, SPSB3, NCAPGP1, SREBF1, KB-1269D1.8, CIMAP1C, DEFB119, BNIP5, ZFPM1, RP11-81M19.3,
TMC4, PRICKLE4, SERTAD3, CLDN4, RAI1, THEM6, VN1R48P, TJP3, AGR3, FBLN1, VILL, LIMCH1, SLC15A2, VGLL1, KLF6, MUC20, WNT10A, TFAP2C, CABLES1, IDUA, RP11-529A4.7, TOM1L2, SCX, MBD6, CSRNP1,
CTBP1, PAX2, SLC75A1, SSBP4, SORCS2, ETV4, SIK1, OSR2, ZNF362, NR2F6, CTXN1, FAM181B, UBALD1, PVRIG2P, INAFM1, HOOK2, TLE2, PRSS22, RFX1, MEX3D, GATA3, ZSCAN1, P2RX2, MNS1, DLL1,
POU2AF2, LAMA5, ANO8, LGALS9C, TEKT5, HSD17B1P1, HOXB5, TCEA2, ANXA11, GAS2L1P1, PI4KAP1, EGR2, KRT17P1, CLASRP, CH507-42P11.2, GAK, ARHGAP39, GLI4, BICRA, CPAMD8, FBRSL1, ZNRF1, NTF4, NPIPB11, FIZ1,
RNF44, MDK, H1-10, RP11-326L17.1, RP11-34P13.15, WNT7B, SOX13, NR4A1, RBBP8NL, IER5, RAB11B, LPCAT4, DEDD2, AMOTL2, MSX2, DUSP8, RAB40C, ERF, ZBTB7A, FAM89B, RP11-757F18.3, MAFK, MAP2K7, TLE6, NPEPL1,
INTS15, RAP2B, CPZ, ARC, AGER, PABPN1, NELFA, RP11-807H22.6, RNF223, CYTH2, KRTAP4-8, USF2, CDC42EP4, SSBP3, SIX5, MB, ULK1, AC004980.8, LRRIQ1, TBC1D3L, RP11-34P13.16, VPS37B, ACKR3, PLXNB2, MGAT3,
CLIC3, YJU2B, SH3GLB2, PHF2, MOSPD3, DACT2, RP11-253M7.3, NTN5, COMT, CALCA, DIPK2A, RNPEP, PLEKHS1, PI4KAP2, GNAS, IFNL3P1, CRISP1, CTB-60B18.23, MIDEAS, LDOC1, DVL3, GABBR2, FOXQ1, MEX3A, AL513523.1,
AL513523.2, TPM3P4, PROKR2, ZFP36L1, HES4, TNK2, ZNF414, CFAP251, CXCR5, ATF6B, ZNF517, OVOL2, PLXNA1, LOC440461, LMO4, MED25, TRIR, TRIB1, ZSWIM4, ZNF467, RP11-298A10.2, USP42, GAPDHP45, UPK3B, SRMS,
SPPL2B, IER5L, TEAD3, TSPAN15, CRIP2, ZFP36, HEXD, CCL17, CNN2P1, ASCL2, GPR78, PTOV1, LRCH4, WASH6P, ACTL10, MEF2B, CXXC5, C20orf202, PDCD7, FITM1, MAPK15, PRR36, ZFTRAF1, BOLA3P2, OR4K12P,
RP11-631M6.2, CNNM4, B4GALNT4, ARHGAP23, TRIM16, NOVA1, HDAC10, AC138969.4, ATG4B, RTF1, KDM2B, ING1, TCF25, PCED1A, GMDS, C6orf132, TMEM259, MPHOSPH8, FAM53B, AKAP17A, CITED4, TLE5, CTB-60B18.22, AC009336.19, ATAT1,
BTBD2, RP11-231C14.4, NAPRT, RP11-248J23.5, LCMT2, SGSM3, PCIF1, LY6E, ALDH16A1, RP11-347C12.1, HOXD4, MVB12A, TMEM175, VSIR, ALOX15, SLTM, SOCS5P2, FAM133B, METRNL, OSBPL7, SCUBE3, SYNGAP1, ZNF821, ZNF513, FAM156B

Transcription factor: HES1 (hes family bHLH transcription factor 1)
